# TfoX iModulon

Organism: Vibrio natriegens ATCC 14048
Source: iModulonDB, dataset precise104
Method: independent component analysis of an RNA expression compendium
Expression variance explained: 5.19%

Member genes:
- PN96_RS02005: hypothetical protein [Function unknown]
- PN96_RS05740: hypothetical protein
- PN96_RS23875: hypothetical protein
- PN96_RS06835: N-acetyltransferase [Transcription]
- PN96_RS13360: HAMP domain-containing histidine kinase [Signal transduction mechanisms]
- PN96_RS00850: type IV pilus twitching motility protein PilT [Cell motility]
- PN96_RS00855: PilT/PilU family type 4a pilus ATPase [Cell motility]
- pilC (PN96_RS01335): type II secretion system F family protein [Intracellular trafficking, secretion, and vesicular transport]
- pilB (PN96_RS01340): type IV-A pilus assembly ATPase PilB [Cell motility]
- PN96_RS01345: pilin [Cell motility]
- PN96_RS01555: ABC transporter substrate-binding protein [Amino acid transport and metabolism]
- PN96_RS01560: response regulator [Signal transduction mechanisms]
- PN96_RS01590: efflux RND transporter periplasmic adaptor subunit [Cell wall/membrane/envelope biogenesis]
- PN96_RS01595: efflux RND transporter permease subunit [Defense mechanisms]
- PN96_RS01825: AMP-binding protein [Lipid transport and metabolism]
- PN96_RS01950: porin family protein [Function unknown]
- PN96_RS01975: DeoR/GlpR family transcriptional regulator [Transcription]
- PN96_RS02075: sensor domain-containing diguanylate cyclase [Signal transduction mechanisms]
- PN96_RS02830: DUF3379 domain-containing protein [Transcription]
- PN96_RS02835: sigma-70 family RNA polymerase sigma factor [Transcription]
- PN96_RS02925: alpha-L-fucosidase [Carbohydrate transport and metabolism]
- PN96_RS02935: DeoR/GlpR family DNA-binding transcription regulator [Transcription]
- PN96_RS02945: ABC transporter substrate-binding protein [Amino acid transport and metabolism]
- PN96_RS03620: outer membrane beta-barrel protein [Cell wall/membrane/envelope biogenesis]
- ttrA (PN96_RS03750): tetrathionate reductase subunit TtrA [Energy production and conversion]
- nrfD (PN96_RS03755): polysulfide reductase NrfD [Inorganic ion transport and metabolism]
- ttrC (PN96_RS03760): 4Fe-4S dicluster domain-containing protein [Energy production and conversion]
- PN96_RS03805: MBL fold metallo-hydrolase [Function unknown]
- PN96_RS04585: DUF3265 domain-containing protein [Function unknown]
- PN96_RS04605: DUF3265 domain-containing protein
- PN96_RS04610: barstar family protein [Transcription]
- PN96_RS04615: DUF3265 domain-containing protein
- PN96_RS04625: DUF3265 domain-containing protein
- PN96_RS04635: ASCH domain-containing protein [Function unknown]
- PN96_RS04875: HAMP domain-containing histidine kinase [Signal transduction mechanisms]
- PN96_RS04880: response regulator transcription factor [Signal transduction mechanisms]
- PN96_RS04885: beta-N-acetylhexosaminidase [Carbohydrate transport and metabolism]
- PN96_RS04895: CPBP family intramembrane metalloprotease
- PN96_RS04900: VOC family protein [Amino acid transport and metabolism]
- PN96_RS04945: GNAT family N-acetyltransferase [Function unknown]
- PN96_RS04950: GNAT family N-acetyltransferase [Translation, ribosomal structure and biogenesis]
- PN96_RS04955: hypothetical protein
- pilW (PN96_RS05145): type IV pilus biogenesis/stability protein PilW [Cell motility]
- lpxL (PN96_RS05160): LpxL/LpxP family Kdo(2)-lipid IV(A) lauroyl/palmitoleoyl acyltransferase [Cell wall/membrane/envelope biogenesis]
- PN96_RS05480: DUF6404 family protein
- PN96_RS05745: DUF2726 domain-containing protein [Replication, recombination and repair]
- PN96_RS05800: response regulator [Signal transduction mechanisms]
- PN96_RS06085: CPXCG motif-containing cysteine-rich protein [Function unknown]
- PN96_RS06105: DNA ligase [Replication, recombination and repair]
- PN96_RS06805: hypothetical protein
- PN96_RS06810: DUF2059 domain-containing protein [Function unknown]
- PN96_RS06815: hypothetical protein
- PN96_RS06820: aminoglycoside phosphotransferase family protein [Function unknown]
- PN96_RS06825: nicotinamide mononucleotide transporter [Function unknown]
- PN96_RS06830: hypothetical protein
- PN96_RS06840: hypothetical protein
- PN96_RS06845: hypothetical protein
- PN96_RS06945: GNAT family N-acetyltransferase [Translation, ribosomal structure and biogenesis]
- PN96_RS06950: hypothetical protein
- PN96_RS07235: LacI family DNA-binding transcriptional regulator [Transcription]
- PN96_RS07295: sporulation protein [Function unknown]
- TfoX (PN96_RS07470): TfoX/Sxy family DNA transformation protein [Transcription]
- PN96_RS08200: glutathionylspermidine synthase family protein [Amino acid transport and metabolism]
- PN96_RS08205: DUF1190 domain-containing protein [Function unknown]
- PN96_RS08210: DUF350 domain-containing protein [Function unknown]
- PN96_RS08215: potassium channel protein [Inorganic ion transport and metabolism]
- udp (PN96_RS08710): uridine phosphorylase [Nucleotide transport and metabolism]
- PN96_RS09165: M6 family metalloprotease domain-containing protein [Secondary metabolites biosynthesis, transport, and catabolism]
- purU (PN96_RS09315): formyltetrahydrofolate deformylase [Nucleotide transport and metabolism]
- PN96_RS09320: trypsin-like serine protease [Post-translational modification, protein turnover, and chaperones]
- PN96_RS09325: hypothetical protein
- PN96_RS09605: DUF2799 domain-containing protein [Function unknown]
- PN96_RS09610: multidrug transporter [Function unknown]
- PN96_RS10345: AbgT family transporter [Coenzyme transport and metabolism]
- PN96_RS10350: prepilin-type N-terminal cleavage/methylation domain-containing protein [Cell motility]
- PN96_RS10355: hypothetical protein [Intracellular trafficking, secretion, and vesicular transport]
- PN96_RS10360: prepilin-type N-terminal cleavage/methylation domain-containing protein [Cell motility]
- PN96_RS10365: GspH/FimT family pseudopilin [Cell motility]
- PN96_RS10370: prepilin-type N-terminal cleavage/methylation domain-containing protein [Cell motility]
- PN96_RS10715: serine protease [Cell wall/membrane/envelope biogenesis]
- PN96_RS11630: flagellin [Cell motility]
- lcfH (PN96_RS11725): long-chain fatty acid--CoA ligase [Lipid transport and metabolism]
- PN96_RS11950: DUF2796 domain-containing protein [Inorganic ion transport and metabolism]
- PN96_RS11955: ABC transporter ATP-binding protein [Defense mechanisms]
- PN96_RS12295: glycosyltransferase [Cell wall/membrane/envelope biogenesis]
- PN96_RS12325: four helix bundle protein [Translation, ribosomal structure and biogenesis]
- tviB (PN96_RS12330): Vi polysaccharide biosynthesis UDP-N-acetylglucosamine C-6 dehydrogenase TviB [Cell wall/membrane/envelope biogenesis]
- PN96_RS12935: DUF4124 domain-containing protein [Function unknown]
- PN96_RS13070: hypothetical protein
- PN96_RS13355: response regulator transcription factor [Transcription]
- PN96_RS13470: valine--pyruvate transaminase [Amino acid transport and metabolism]
- tsaP (PN96_RS13730): LysM peptidoglycan-binding domain-containing protein [Energy production and conversion]
- dprA (PN96_RS13735): DNA-processing protein DprA [Replication, recombination and repair]
- PN96_RS14155: DUF2500 domain-containing protein [Function unknown]
- PN96_RS14960: malate dehydrogenase [Energy production and conversion]
- pilM (PN96_RS15040): type IV pilus assembly protein PilM [Cell motility]
- pilN (PN96_RS15045): PilN domain-containing protein [Cell motility]
- pilO (PN96_RS15050): type 4a pilus biogenesis protein PilO [Cell motility]
- pilP (PN96_RS15055): pilus assembly protein PilP [Cell motility]
- pilQ (PN96_RS15060): type IV pilus secretin PilQ family protein [Intracellular trafficking, secretion, and vesicular transport]
- PN96_RS15365: LuxR C-terminal-related transcriptional regulator [Transcription]
- PN96_RS15470: hypothetical protein [Function unknown]
- PN96_RS15475: GGDEF domain-containing protein [Signal transduction mechanisms]
- PN96_RS15585: hypothetical protein
- PN96_RS16340: AraC family transcriptional regulator [Transcription]
- VCA0003 (PN96_RS16495): hypothetical protein
- VV21177 (PN96_RS16500): ATP-binding cassette domain-containing protein [Inorganic ion transport and metabolism]
- VV21178 (PN96_RS16505): ABC transporter ATP-binding protein [Inorganic ion transport and metabolism]
- PN96_RS16660: acyltransferase family protein [Lipid transport and metabolism]
- PN96_RS17215: DUF805 domain-containing protein [Function unknown]
- PN96_RS17355: OmpA family protein [Cell wall/membrane/envelope biogenesis]
- PN96_RS17690: hypothetical protein [Function unknown]
- PN96_RS18665: helix-turn-helix domain-containing protein [Transcription]
- PN96_RS20105: M48 family metallopeptidase [Post-translational modification, protein turnover, and chaperones]
- PN96_RS20110: LemA family protein [Function unknown]
- PN96_RS20170: hypothetical protein
- PN96_RS20750: helix-turn-helix domain-containing protein [Transcription]
- PN96_RS21085: EAL domain-containing protein [Signal transduction mechanisms]
- PN96_RS21100: methyl-accepting chemotaxis protein [Cell motility]
- fucO (PN96_RS21820): lactaldehyde reductase [Energy production and conversion]
- fucA (PN96_RS21825): L-fuculose-phosphate aldolase [Carbohydrate transport and metabolism]
- fucK (PN96_RS21830): L-fuculokinase [Carbohydrate transport and metabolism]
- fucI (PN96_RS21835): L-fucose isomerase [Carbohydrate transport and metabolism]
- PN96_RS21840: DeoR/GlpR family DNA-binding transcription regulator [Transcription]
- PN96_RS22835: HAD family hydrolase [Function unknown]
- PN96_RS23455: hypothetical protein

Regulator: TfoX
Function: Competence TfoX regulation
Category: Competence
Overlap with the known regulon: precision 13%, recall 24%
